Organism: Homo sapiens
Source: Harmonizome dataset TISSUES Text-mining Tissue Protein Expression Evidence Scores
Set type: tissue
Association: protein-tissue associations from automated text-mining of biomedical literature
Measurement: association by text-mining

Genes (690):
CNTN5, IL2, CD4, NOB1, THY1, ALK, ASRGL1, IL1A, SPTB, PRL, ERVW-1, HLA-B, LCK, IL1B, IL4, MMP10, NPM1, NFAT5, DHFR, IL5, H2AC20, H2AC19, H2AC18, FASLG, TK1,
CASP3, TNF, TYMS, DHDH, IL2RA, CCR5, TMEM132D, PRF1, ASNS, ADSS2, TNFSF8, GABARAP, CSF2, STAT3, BCL2L1, CD44, TMEM11, TNFSF10, KLRA1P, HSPA9, TRBV23-1, HPRT1, PARP1, ANXA5, TOP1,
CD40, SRSF1, TNFRSF8, GALK1, EFEMP1, H1-5, TGFB1, IL1RN, CCND3, BAX, DYNC1I2, REV3L, REL, IL1R1, BIRC5, TRAC, RNLS, XRCC4, MNT, VIPR2, PRLR, CD209, TP53, PTGDR, YBX1,
ADCY2, HSPA4, JUN, YIPF5, TAT, GATA3, CD58, B2M, CD80, NFKBIA, POLA1, CD69, ICAM1, TFRC, CCND1, IFNG, IFNA1, MATR3, ACOT1, ATL2, IL9, PLCD3, BIRC2, APRT, CASP8,
CD3D, JAK3, PTPN3, GNA15, NKAIN2, GNA11, NFKB2, ITGAL, UCK1, UCKL1, HRAS, CD40LG, GPR137B, POLE, IGHV3-30, NR3C1, PLD3, AKT1, CD86, CD8B, BIRC3, FOXN2, UCK2, TNFAIP8, HIGD1A,
ICAM3, CD48, NQO1, CD5, CXCL12, ITGAM, ANOS1, HBZ, UPP1, CXCR4, MTAP, STAT6, TNFRSF1A, CTLA4, POLD1, AHI1, TXN, GZMA, CAT, CSH2, CD79A, APOBEC3G, IL3, MMP11, RC3H1,
DNASE1, IFT122, PNP, HLA-A, JAK2, SRC, CSN1S1, FN1, TSPO, RNASEH2A, PLAA, ARHGAP44, IMPDH1, CCL17, S1PR4, CENPV, IL18, RGMA, MCM5, PTPRC, MIR187, FKBP1C, FYN, PSMB4, FOS,
IRF1, CCL21, MYBBP1A, VIPR1, CD70, VAV1, ABCB1, CYCS, CDKN1A, IL7, ODC1, HSP90AA1, ALB, CPQ, IRF2, BCL2L11, CCR7, FABP9, CNTN2, PNKP, QTRT1, SPN, PPEF1, AKAP13, SOD2,
EHD4, MDFI, DLX2, CDC37, ANAPC5, DCTD, PTPRCAP, MSMB, ITGB2, LSP1, PLCG1, DCAF1, RAG2, PPP3CA, POLK, MYB, CDK18, RNASE1, ADAM28, GLB1, CASP9, VASH2, IL13, CD59, PRODH,
ETS1, STARD3, TIAM2, SLC20A2, RAB12, HEMGN, PLA2G1B, CSH1, ESYT1, MEOX2, CTBP2, CD27, IRAK1, CCL13, FGF19, SH3KBP1, CLEC16A, STAT1, PAICS, CAPN7, SH2B3, PDCD6IP, TSN, SDHB, NEK6,
GLIS2, CD38, TF, TNPO3, RPL3, CD81, TIPE2, MAPK8, LGTN, HLA-E, STAT2, MIR223, CCL19, EZR, CD55, NT5E, FREM1, ERO1A, PRKDC, AQR, NOMO1, CD7, RELA, AHCYL2, IL6,
PGM3, TBX21, GJB4, TGFB2, IGF1, MIR130B, IGKV1D-42, RNPEP, PTPN13, FKBP1A, ITM2A, BCL2, AOC3, S100A10, MIXL1, DLEC1, SELL, ADA, H2BC10, H2BC6, BCL11B, PXN, CD19, NELFCD, CCNT1,
RASGRP1, PSMA1, KHDRBS1, SEPTIN1, CCL27, TNFSF9, ATP2C1, NOTCH1, H2BC8, AKAP8, KNTC1, NDUFC2, TXNL1, CDK6, GRB2, BCL2L10, SLC17A5, TIMP1, SLC44A2, PRKCH, GPR15, PTPN11, IL15, LATS1, BCL3,
AURKB, SOCS6, INPP5D, CD2, LGALS3, DCK, CADM1, GSTA3, MS4A3, TRIO, GSTA4, GSTA2, ST6GAL2, TGM1, JUNB, PTPRK, ITGA4, CDKL5, GSTA1, PNMA2, POMC, STMN1, AHCYL1, CDKN1B, ANK1,
SSB, TIAM1, GHR, ICAM2, GAB2, MYC, PPP6C, TCF12, MMP9, SP1, FOSL1, PDE7B, HSPA1B, IFITM1, RAG1, PPP5C, PTPN6, PPP3CC, EFNA4, CDC5L, AK2, ADCY8, TNFAIP3, TRIM44, EEF2,
DIABLO, IL17RB, FADD, FAF1, BATF, SRRM1, KCNG1, ADCY4, ADCY7, GRHL1, ADAM23, ADCY5, ADCY1, ADCY9, ADCY3, CCDC34, MGP, HDAC8, CCL3L1, ADCY10, CPD, PIGN, CDKN2C, CR2, ADAM22,
GCGR, ADCY6, HSPA1A, BLMH, HDAC9, EIF2AK2, MMP17, CCNE2, SPSB1, MAP2K6, RAD18, S100A11, VAV3, H2AX, SECISBP2, TRIM5, MAML1, IGFBP3, GH1, PDZD2, MAP4K5, IARS1, CUL4A, ANXA1, DCXR,
TRAF4, SOX4, ITGB1, COPS5, GANAB, RANBP2, DPP4, SIVA1, ZMYND10, FUT3, TGOLN2, HTRA2, IFITM3, DPP9, MET, ROM1, TRAF1, MCM6, FUT7, TCL1A, BMAL2, LAG3, HSD17B10, DNAH8, EMP2,
HCG4P11, HLA-F, HRK, CD151, CD6, ATP5PF, HDLBP, MIR145, RBPJ, GNLY, IL4R, LYN, IL17RA, PLA2G5, ANPEP, TOP2B, ATN1, CDKN2B, TFG, PSIP1, MCM4, ERCC8, CKLF, MTOR, HCK,
TCF7, GANC, IGHV4-34, SALL4, ITK, CSNK2A1, TNFRSF21, YJU2B, SERPINA2, GFI1, FLT1, SAMHD1, SMOX, TFDP3, HAL, TBK1, TCF7L2, ADAM9, PADI2, RASA1, TNFRSF25, PGK1, MAGEA4, MSN, SH2D1A,
LDB3, DDB1, NBPF8, CA5B, KMT2B, GMPS, CD164, MAPK11, CD99, SUCLG1, BST2, CSHL1, CD46, RAD52, PLA2G10, PDE7A, RGS1, NT5C2, CAV2, ACO1, ZNF77, CD52, IL16, CYP4V2, TMPRSS15,
DNM1L, KTN1, PPP2CB, INA, HSD3B2, IL1RAP, MAPK7, IFITM2, ST6GAL1, CHPF, PPP1CB, CDK9, CAV1, FCER2, GJB5, EPX, PPP3CB, STAT5A, MADCAM1, CCL11, MARK3, KLK15, FUT4, TM4SF1, SP3,
FPGS, HLA-DMA, F2, PPP1CC, SKAP1, ACOX1, CABIN1, DHX9, TOX, SLC38A4, PI3, SHMT2, CD8A, IGH, PADI4, CD226, CAV3, PHGDH, H3-7, CDR1, MANBA, TGM4, SLC46A1, PLD2, H3-3B,
H3-3A, IGHV4-39, TNFSF4, IGFBP6, AK6, TLR7, LMAN1, DEAF1, CCL22, IGLV2-14, TPP2, RAET1E, C1R, BAG1, CA12, RAD17, TNFRSF12A, ADH5, PPP4C, CCR4, ATF3, MFN2, HAND1, JUND, CD276,
KAT5, PPP1CA, PFKFB3, MAP4K1, NFATC1, PTEN, PTPRA, SIK1, DUSP3, BEND3, IGHV5-51, FOXG1, GLS2, PLAGL1, PLA2G2A, TCN2, TNFRSF10B, CLNK, TMEM51, AHCY, SRPX2, F10, SATB1, PPP2CA, HSPA5,
LAP3, HECA, RRM1, EPGN, SERPINA5, TRH, VCP, TOP3A, CBL, RHOA, CR1, PHYH, EEF1A1P6, ITGB7, ZSCAN1, MAPK9, DUT, LPCAT3, MMUT, ULBP3, ADAM17, BANF1, NCAM1, ART3, DNAJB1,
EIF2S1, HIF1A, KIF23, FSCN3, WDFY2, MGAM, YBX3, FOXP3, FCGR1A, ACP3, MIR133B, IGFBP2, TMPRSS11D, FLT3, SEPTIN2, RHO, TAL1, MAF, FSCN2, KAT2B, TNFRSF4, GPX5, CDKN2A, GCG, GZMB,
MVD, HSP90B1, GPX4, ERBB2, CD163, SHMT1, RIPK1, HSD17B1, CARD17P, MICB, CSF1, ASS1, TGFBR2, ABCE1, VASH1

Gene set: t-lymphoma cell line
